# formation of primary germ layer

Organism: Caenorhabditis elegans
Source: Gene Ontology annotations
Aspect: biological process
Evidence codes: IMP mutant phenotype

The formation of the ectoderm, mesoderm and endoderm during gastrulation.

Genes annotated directly (1):
- pie-1 (Pharynx and intestine in excess protein 1): involved in, IMP PMID:8751440

Further genes annotated to more specific terms (34):
apr-1, ceh-20, ceh-34, ceh-51, drag-1, dsh-2, elt-7, end-1, end-3, eya-1, fozi-1, hlh-8, let-381, lin-59, lit-1, med-1, med-2, mig-14, mig-5, mom-1, mom-2, mom-4, mom-5, pal-1, pop-1,
sem-2, sem-4, skn-1, src-1, sys-1, tap-1, tbx-35, unc-62, wrm-1

Identifier: GO:0001704
Parent terms: is a anatomical structure formation involved in morphogenesis; part of gastrulation
Child terms with annotated genes: ectoderm formation (2); endoderm formation (19); mesoderm formation (15); cell fate commitment involved in formation of primary germ layer (33)
